ZNF180 (zinc finger protein 180)
Homo sapiens, ChEA3 tissue library, liver

Content: genes co-expressed with the factor in samples of this tissue

Co-expressed genes (300):
ZNF230, ZNF620, INTS2, SMU1, ZNF510, NCBP1, TOPORS, MTCO3P29, TSTD2, ZNF184, ZNF776, HFM1, ARFIP1, DDX20, PPM1D, TAF5, ZNF280C, DPY19L2P4, ZNF644, ZNF85, RPE, INIP, ZSCAN12, VMA21, LRRC9,
ZNF887P, GTF2H3, SOCS4, WDR53, TRMO, RP11-330C7.3, ZNF484, PAICSP1, ZNF222, ZNF627, RPS6KB1, LDAH, ZNF543, UBE2G1, ZNF225, WDR48, ZNF283, ARL5A, CDC7, DPY19L1P1, TTK, ANKRD49, SENP6, ZNF227, PKN2,
MTF2, PDCL, RP11-613C6.4, FAM25EP, ZC2HC1B, RHOQP1, ZNF146, TRMT5, CLP1, MTND3P23, DARS1, KLHL11, ZBTB6, KLHL10, SP4, AP5M1, ZNF45, RP11-351O1.4, AC010468.1, ZNF235, RP11-320L11.2, SHLD1, ZNF430, EED, GLMN,
ASS1P12, CTD-2501B8.1, SIRT1, OLA1, SLC30A6, CTAGE7P, RP11-571F15.3, ZNF551, PCNX4, ZNF426, SP3, CEACAM22P, TFAM, R3HCC1L, HAUS6, SUZ12, ALG6, UGGT1, RPL31P58, ZNF253, PLAA, RP11-59O2.1, PM20D2, AF003529.2, RPL7AP2,
AC125238.3, SPDYE22P, PRPF40A, CNTF, TMEM69, MCPH1, SNAPC3, CAB39, G2E3, LRR1, RP3-437C15.1, ZMYM1, PRPSAP2, RPS4XP11, RANP4, ZZZ3, TIGD4, AC090954.5, RP11-337A23.5, RP11-639F1.2, FBXO30, DCAF17, SNX13, DNA2, RANBP6,
RP1-52J10.9, MYL6BP1, RP11-746P2.3, FANCM, RP11-724O16.1, USP45, ACAP2, C2orf15, MCMBP, SNRNP40, RP11-410C4.2, ABRAXAS2, ELOCP19, ZNF738, RBM18, AC024937.2, RP11-263C24.3, ZNF724, FZD3, RPSAP13, AUNIP, HNRNPA3P3, KLHL28, SAMTOR, VPS33B,
GEMIN2, APPBP2, FBXO33, MAK, UBE3D, ZNF530, CNOT7, AC005517.3, ZNF549, RPL7AP11, TNKS2, HNRNPK, RP5-1068H6.1, AGTPBP1, ZNF658, CLASP2, TRIM39-RPP21, ARMCX5, GBP6, HSPA8P14, EEF1A1P22, ALDH7A1P4, PPP1CC, ZNF681, FATE1,
RNF6, DPY19L1P2, NUP35, MRPL30, CTD-2522E6.4, RBAK, ABHD17B, ZNF772, VTI1A, CTC-451P13.1, LHX1, BRIP1, HAUS2, FBXO45, SPAST, MIS18BP1, ZNF468, LA16C-360H6.2, MGME1, RP3-425P12.4, RP11-767N6.2, ZNF487, NPAT, GTF2B, RHOT1,
SPTLC1, THAP12, VRK1, RP11-351O1.3, STMN1, KRR1P1, CYCSP43, PHKA1P1, RP1-203P18.1, TRIB2, NBN, C5orf22, RPL23AP6, WDHD1, CTC-512J14.1, UBXN7, CYP4F33P, NEK1, AL109923.1, RBL1, C1GALT1, MTCO2P33, AAGAB, RP11-160N1.11, TYW5,
RP11-767L7.2, BTN2A3P, PHKBP2, RPL7L1, RBM7, ZW10, KBTBD2, ERCC6L2, AQR, POLR1F, SRSF10, RALGAPA1P1, ZNF737, PIKFYVE, DBF4, RP11-349A22.2, KB-1410C5.1, XRCC5, ESCO2, RP11-58H15.3, RP3-525L6.2, RIF1, RPL7AP6, MRPL57P8, PPEF2,
ZDHHC21, ZNF81, PHF6, ANKRD13C, ZNF28, RP11-621H8.1, RP11-397A15.4, PDCL2P2, LSM1P1, SPRTN, ZNF699, RAB39B, CPSF2, TREML5P, CHUK, PPP1R8, B3GALT1, TUBB8P1, ZNF254, RP11-384A12.1, PHIP, RP11-347C12.9, ZNF602P, RP11-491H9.4, SLC60A2,
KLF4P1, GTF3C3, SAMD7, MTND4LP9, AC006042.8, UBA2, EDRF1, TEX44, RP11-146D12.6, RP11-327I22.3, STRN, COMMD2, DNTTIP2, GTPBP8, IREB2, HMGB1P14, OPA1, CENPL, MESTP4, PPP6C, RPS3A, U82670.9, CEP97, ZNF234, RP11-762H8.2
